GO term: L-allo-threonine aldolase activity
Species: Schizosaccharomyces pombe
Database: Gene Ontology annotations
Description: Catalysis of the reaction: L-allo-threonine = glycine + acetaldehyde.
Identifier: GO:0008732
Synonyms: L-allo-threonine acetaldehyde-lyase activity
Parent terms: is a threonine aldolase activity
Aspect: molecular function
Evidence codes: IBA biological aspect of ancestor; IEA electronic annotation

Genes annotated directly (1):
- gly1 (threonine aldolase Gly1): enables, IBA; IEA
